Transcription factor: sptf-1 (Specificity protein transcription factor 1)
Species: Caenorhabditis elegans
Database: TransmiR v3, ChIP-seq

Level 1: binding at a predicted promoter (1):
cel-mir-249
